MOK (MOK protein kinase)
Homo sapiens, KEA3, PhosD.All library

Content: substrates predicted by PhosD

Predicted substrates (55):
- HMG20A (high mobility group 20A)
- SOX2 (SRY-box transcription factor 2)
- NUAK2 (NUAK family kinase 2)
- PPP1R8 (protein phosphatase 1 regulatory subunit 8)
- CDK11A (cyclin dependent kinase 11A)
- SMAD7 (SMAD family member 7)
- SMAD2 (SMAD family member 2)
- IRF3 (interferon regulatory factor 3)
- RAF1 (Raf-1 proto-oncogene, serine/threonine kinase)
- ZC3H18 (zinc finger CCCH-type containing 18)
- NEK6 (NIMA related kinase 6)
- CDK11B (cyclin dependent kinase 11B)
- CHEK1 (checkpoint kinase 1)
- INSR (insulin receptor)
- CDK6 (cyclin dependent kinase 6)
- TGFBR2 (transforming growth factor beta receptor 2)
- RIPK2 (receptor interacting serine/threonine kinase 2)
- MOK (MOK protein kinase)
- ITK (IL2 inducible T cell kinase)
- SOX12 (SRY-box transcription factor 12)
- MAP3K2 (mitogen-activated protein kinase kinase kinase 2)
- CDK16 (cyclin dependent kinase 16)
- SMAD6 (SMAD family member 6)
- SNIP1 (Smad nuclear interacting protein 1)
- MAPK13 (mitogen-activated protein kinase 13)
- SMAD4 (SMAD family member 4)
- SMAD1 (SMAD family member 1)
- PBK (PDZ binding kinase)
- TSSK3 (testis specific serine kinase 3)
- EIF2AK4 (eukaryotic translation initiation factor 2 alpha kinase 4)
- PRKDC (protein kinase, DNA-activated, catalytic subunit)
- MYLK2 (myosin light chain kinase 2)
- IRF7 (interferon regulatory factor 7)
- SGK1 (serum/glucocorticoid regulated kinase 1)
- MAPK6 (mitogen-activated protein kinase 6)
- AKT1 (AKT serine/threonine kinase 1)
- PRKG1 (protein kinase cGMP-dependent 1)
- SRPK1 (SRSF protein kinase 1)
- LEF1 (lymphoid enhancer binding factor 1)
- CAMK2G (calcium/calmodulin dependent protein kinase II gamma)
- MAPK14 (mitogen-activated protein kinase 14)
- TGFBR1 (transforming growth factor beta receptor 1)
- STK35 (serine/threonine kinase 35)
- SOX10 (SRY-box transcription factor 10)
- ACVR1B (activin A receptor type 1B)
- MAPK1 (mitogen-activated protein kinase 1)
- MAP2K5 (mitogen-activated protein kinase kinase 5)
- SMAD9 (SMAD family member 9)
- KIF1C (kinesin family member 1C)
- CSNK1D (casein kinase 1 delta)
- NLK (nemo like kinase)
- MAPK7 (mitogen-activated protein kinase 7)
- SMAD3 (SMAD family member 3)
- SMAD5 (SMAD family member 5)
- CSNK2A1 (casein kinase 2 alpha 1)
